# Unclassified glucosyltransferases (GLCT-U)

Organism: Drosophila melanogaster
Source: FlyBase gene groups

Members (12):
- CG31139 (uncharacterized protein)
- CG33090 (uncharacterized protein)
- Gba1a (Glucocerebrosidase 1a)
- Gba1b (Glucocerebrosidase 1b)
- GlcT (Glucosylceramide synthase)
- Glys (Glycogen synthase)
- Gyg (Glycogenin)
- Plod (procollagen lysyl hydroxylase)
- rumi (rumi)
- Tps1 (Trehalose-6-phosphate synthase 1)
- Uggt (UDP-glucose-glycoprotein glucosyltransferase)
- wol (wollknaeuel)

Identifier: FBgg0001325
Parent terms: subgroup of Glucosyltransferases (GLCT)
